# PMC12171002-jcav16p2578s1.pdf-100-FIZ1_FIZ1

Organism: Homo sapiens
Source: Harmonizome dataset Rummagene Transcription Factor Associations 2026
Set type: transcription factor
Association: gene-transcription factor associations from automated text-mining of biomedical literature
Measurement: association by text-mining

Genes (49):
ACSL3, ADAM19, ANKRD1, ANKS6, ARID5A, BMPR1A, CCDC18, CLN5, COL9A2, CORO2A, DCTPP1, ELF1, FUZ, H4C3, KHK, KLLN, LAYN, MED21, MICU2, MRPL2, MYLK4, MYO1E, NFE2L3, NFKB2, NHLRC3,
NIPAL3, NKD1, NUFIP1, PHEX, PROC, RAB6A, RBM26, RSPH3, S100A3, SACS, SCAND3, SHISA9, STAP2, STK11IP, SUGT1, TPT1, TSPAN5, TTC7A, UPK2, WNK2, ZMYM2, ZNF385B, ZNF460, ZSWIM9

Study: PMC12171002
